Phenotype: abnormal perilymph physiology
Species: Mus musculus
Database: Mouse Genome Informatics, Mammalian Phenotype annotations of single-gene genotypes
Description: change in the normal production (volume) or ionic homeostasis of the fluid contained within the osseous labyrinth, surrounding and protecting the membranous labyrinth; perilymph resembles extracellular fluid in composition, has a high concentration of sodium ion and a low concentration of potassium ion and, through the perilymphatic duct, is in continuity with cerebrospinal fluid
Identifier: MP:0004888
Synonyms: abnormal Cotunnius liquid; abnormal perilympha
Parent terms: is a abnormal ear physiology

Genes whose perturbation gives this phenotype (1):
- Cldn9 (claudin 9): Cldn9<nmf329>/Cldn9<nmf329> PMID:19696885
